TG(16:1(9Z)/16:1(9Z)/18:0)[iso3]
Homo sapiens, Harmonizome dataset HMDB Metabolites of Enzymes

Link: http://www.hmdb.ca/metabolites/HMDB05430
Set type: metabolite
Association: protein-metabolite associations by manual literature curation
Measurement: association by literature curation

Genes (30):
- APOC2 (apolipoprotein C2)
- CEL (carboxyl ester lipase)
- CES1 (carboxylesterase 1)
- CPT1A (carnitine palmitoyltransferase 1A)
- CPT1B (carnitine palmitoyltransferase 1B)
- CPT2 (carnitine palmitoyltransferase 2)
- DGAT1 (diacylglycerol O-acyltransferase 1)
- DGAT2 (diacylglycerol O-acyltransferase 2)
- GPAT3 (glycerol-3-phosphate acyltransferase 3)
- LIPA (lipase A, lysosomal acid type)
- LIPC (lipase C, hepatic type)
- LIPE (lipase E, hormone sensitive type)
- LIPF (lipase F, gastric type)
- LIPG (lipase G, endothelial type)
- LPL (lipoprotein lipase)
- MGLL (monoglyceride lipase)
- MOGAT1 (monoacylglycerol O-acyltransferase 1)
- MOGAT2 (monoacylglycerol O-acyltransferase 2)
- MOGAT3 (monoacylglycerol O-acyltransferase 3)
- MTTP (microsomal triglyceride transfer protein)
- P4HB (prolyl 4-hydroxylase subunit beta)
- PLB1 (phospholipase B1)
- PLIN4 (perilipin 4)
- PNLIP (pancreatic lipase)
- PNLIPRP1 (pancreatic lipase related protein 1)
- PNLIPRP2 (pancreatic lipase related protein 2 (gene/pseudogene))
- PNLIPRP3 (pancreatic lipase related protein 3)
- PNPLA2 (patatin like domain 2, triacylglycerol lipase)
- PNPLA3 (patatin like domain 3, 1-acylglycerol-3-phosphate O-acyltransferase)
- PNPLA4 (patatin like domain 4, phospholipase and triacylglycerol lipase)
